Organism: Homo sapiens
Source: CellMarker 2.0
Tissue: Peritoneal fluid
Condition: normal

Marker genes (2):
- FCGR3A (Fc gamma receptor IIIa): reported as CD16; experiment (PMID 31907005)
- ITGAM (integrin subunit alpha M): experiment (PMID 31907005)

Cell type: Neutrophil, Peritoneal fluid
Cell Ontology: CL:0000775
Papers: Mass cytometry analysis reveals a distinct immune environment in peritoneal fluid in endometriosis: a characterisation study. BMC medicine 2020 (PMID 31907005)
